# Salivary gland carcinoma

Organism: Homo sapiens
Source: DisGeNET, all sources
Class: Neoplastic Process

Score below 0.1, mostly text-mined (47):
EGFR SMUG1 AR ERBB2 TSC22D1 IFI27 MDM2 PSMD9 MFN2 ZNRD2 DCTN6 CD274 TMED7 TICAM2 TMED7-TICAM2 H3P23 ACACB ACTN4 CCND1 BCL2A1 BRCA1 CDKN1A CDKN2A CDKN3 CTAG1B
ESR2 FGFR1 FGFR3 FHIT GAGE7 HGF KIT LGALS3 MDM4 MET MMP2 MMP9 PPARG PRKDC MAPK3 RAD52 TP53 XRCC1 XRCC4 MSLN MTDH CTAG1A

UMLS: C0948750
